Organism: Homo sapiens
Source: Human Protein Atlas

Genes (167):
HTRA1, PRKG1, FBLN5, ARMH4, ALDH1A1, TCEAL3, TMEM204, COL4A6, TOB1, CTXND1, BRSK2, ASS1, EFEMP1, IP6K3, RHOB, XYLT1, RNASE4, SERPING1, ELN, LCN6, C6, ADH1B, DEPTOR, ADRA1B, KLHL26,
CHRDL1, SNAI2, ZHX3, ARHGAP10, HEPH, GAS1, SLC16A8, CITED2, RASL11B, CCN2, ADAMTS15, SERPINF1, APOB, PLXNA4, EPDR1, PLCD3, C14orf132, TRIM54, PRELP, KIF5C, KCNB1, ADCY2, ANK3, LPAR1, PHYHD1,
MT1E, ZBTB16, HSPA2, MXD4, TRNP1, GPX3, AOX1, CXCL13, LAMA2, IGFBP4, PPP1R14A, TMT1A, ERRFI1, DSTN, GSN, FAH, SDC4, CORIN, SLC9D1, SPOCK1, PHYHIP, FGF13, C1S, LAMB1, SGCD,
TLN2, FIBIN, FMO3, SPON1, LMCD1, PDGFRA, DAAM2, TIMP4, TRABD2B, SLC45A1, CRYAB, SLC25A18, COL13A1, MAOA, PPP1CB, F10, NRCAM, ALDH6A1, MAMLD1, FSTL1, PLPP1, SPARCL1, TCEAL4, FXYD1, PTEN,
ATP1A2, SOAT2, CYB5R3, ALDH2, APLP2, KIF13A, ALKAL2, TLE2, MRAP2, MYL3, FOXO3, PRKD1, LONRF2, ISLR, PTH1R, FBXO32, ETNK2, CCDC184, MMP2, HPD, SCUBE2, ADAMTS2, EMP1, MMP28, MAMDC2,
ERGIC1, TIMP3, PEX11A, TLE6, ADAMTSL2, CSPG4, ZNF503, ATOH8, MATN2, NID1, CD302, C7, FBN1, PDK2, IL13RA1, HSPB2, RAI2, NUDT10, GPC4, SSC5D, CALD1, FHL2, CCDC71L, SEMA4B, KLF9,
PCYOX1, MINDY4, ADH5, IGFBP6, ADRA2C, MFGE8, KLF15, PRSS23, CRISPLD2, NPY1R, ADCY3, FMO2, EPS8, DIXDC1, ANGPTL1, KANK1, SCN7A

Gene class: Spleen - Fibroblasts_2 (cell type enriched in tissue)
